Disease: McCune Albright syndrome
Species: Drosophila melanogaster
Database: Alliance of Genome Resources disease annotations
Description: A syndrome that is characterized by polyostotic fibrous dysplasia, precocious puberty, and café-au-lait spots and has material basis in spontaneous post zygotic missense mutation at ARG201 or Gln227 of the GNAS gene during embryogenesis.
Identifier: DOID:1858
Synonyms: Albright's disease; Albright's disease of bone; Albright's syndrome; Albright's syndrome with precocious puberty; Albright-Mccune-Sternberg syndrome; Albright-Sternberg syndrome
Parent terms: is a autosomal genetic disease; is a syndrome; is a Fibrous Dysplasia of Bone
Evidence codes: IEA electronic annotation

Associated genes (3):
- Galphai (G protein alpha subunit i): implicated via orthology, IEA based on GPA1 (Sce)
- Galphao (G protein alpha subunit o): implicated via orthology, IEA based on GPA1 (Sce)
- Galphas (G protein alpha subunit s): implicated via orthology, IEA based on GNAS (Hsa), GPA1 (Sce)
